Disease: Diamond-Blackfan anemia 6
Species: Homo sapiens
Database: GenCC gene-disease validity submissions
Identifier: MONDO:0012937

Genes (1):
- RPL5 (ribosomal protein L5): definitive (autosomal dominant, ClinGen) PMID:19061985 PMID:19191325; strong (autosomal dominant, Labcorp Genetics (formerly Invitae)) PMID:19061985 PMID:19773262; strong (autosomal dominant, PanelApp Australia) PMID:19061985
